microRNA set: regulation of intrinsic apoptotic signaling pathway in response to DNA damage by p53 class mediator
Species: Homo sapiens
Database: miEAA, miRPathDB GO Biological process mature

microRNAs (11):
hsa-miR-125a-5p, hsa-miR-125b-5p, hsa-miR-126-3p, hsa-miR-15b-5p, hsa-miR-199a-5p, hsa-miR-200c-3p, hsa-miR-23b-3p, hsa-miR-34a-3p, hsa-miR-451a, hsa-miR-503-5p, hsa-miR-708-5p
